Organism: Schizosaccharomyces pombe
Source: Gene Ontology annotations
Aspect: biological process
Evidence codes: IMP mutant phenotype

Genes annotated directly (1):
- bqt4 (integral nuclear inner membrane protein Bqt4): involved in, IMP PMID:38825008

Further genes annotated to more specific terms (15):
pls1 ppk14 atg9 ppk22 tco1 SPOM_SPAC4F10.16C ist2 mug89 dnf2 SPOM_SPAPB1A10.07C ivn1 neo1 dnf1 SPOM_SPBC887.12 rft1

GO term: regulation of membrane lipid distribution
Any process that modulates the proportions or spatial arrangement of lipids in a cellular membrane.
Identifier: GO:0097035
Parent terms: is a membrane organization; is a regulation of biological quality
Child terms with annotated genes: lipid translocation (15)
